TRPV1
Homo sapiens, miEAA, miRTarBase mature

microRNAs (31):
- hsa-let-7e-5p
- hsa-miR-1228-3p
- hsa-miR-1247-3p
- hsa-miR-1285-3p
- hsa-miR-1827
- hsa-miR-1910-3p
- hsa-miR-192-5p
- hsa-miR-196a-3p
- hsa-miR-215-5p
- hsa-miR-298
- hsa-miR-3187-5p
- hsa-miR-3612
- hsa-miR-455-3p
- hsa-miR-4793-3p
- hsa-miR-495-5p
- hsa-miR-508-5p
- hsa-miR-5189-5p
- hsa-miR-612
- hsa-miR-6499-3p
- hsa-miR-650
- hsa-miR-6511a-5p
- hsa-miR-6512-3p
- hsa-miR-6516-5p
- hsa-miR-661
- hsa-miR-6720-5p
- hsa-miR-6807-5p
- hsa-miR-6849-3p
- hsa-miR-6860
- hsa-miR-766-3p
- hsa-miR-7703
- hsa-miR-939-3p
